Organism: Homo sapiens
Source: ChEA3 tissue library, urinary
Content: genes co-expressed with the factor in samples of this tissue

Co-expressed genes (300):
USF3, ATAD2B, KMT2C, SETD2, USP34, RC3H1, BLTP1, TET2, MBD5, CLOCK, INO80D, TNRC6B, GDAP2, SOS1, NF1, VPS13D, ZBED6, BAZ2B, ZNF292, RABGAP1L, CHD9, BIRC6, CEP350, RP11-274B21.1, DENND1B,
NBEAL1, ZBTB37, VPS13B, RALGAPA1, WDFY3, ZNF407, MAP3K2, ARID2, FRYL, ARID1B, ASXL2, EVI5, ELK4, ITSN2, TBCK, ATXN7, BPTF, REV1, PARP8, LPP, NCOA2, LRBA, PUM2, NIPBL, MGA,
BMPR2, OMG, RP11-176H8.1, HEATR5B, PRDM2, MYCBP2, AAK1, MKLN1, NCOA1, SPG11, CLASP1, SMG1, RP1-37M3.8, CLASP2, WDR7, DENND4A, ANKRD17, KMT2A, ZNF236, AC024560.3, RAB11FIP1P1, RP11-454F8.2, TIGD1, ALMS1, RUFY2,
PIKFYVE, USP15, BRAF, UBR2, REL, ELF2, NOTCH2NLA, ANKAR, PBX1, POU5F2, SIDT1, CNOT6L, AP004289.2, PCF11, HELZ, MON2, ZNF81, RP11-453N18.1, UBR3, MRTFB, SCAF11, KANSL1, SNX13, HERC1, MLLT10,
ARAP2, NFAT5, PRRC2C, PFN1P2, KLHL24, SNX27, VPS8, NPAP1, PGAP1, LCOR, AKAP11, EP300, BRD10, SYNRG, CHD2, KRABD5, ZNF652, TULP4, VPS13C, RFX7, ERBIN, TOGARAM1, TMEM131, SESTD1, UBN2,
UBR4, GGNBP1, LINS1, MAPK10, AC026348.1, RP11-393I2.2, THADA, VCPIP1, UBR1, TSHZ2, UBR5, BRWD3, KANSL1L, CARF, ZNF654, TLK1, KMT2E, RELCH, BCAS3, LNPEP, EPS15, GIGYF2, SZT2, MAML3, ROCK2,
GS1-124K5.2, MAN1A2, FBXL4, ATF7IP, SLX4IP, MED13L, BICRAL, FSIP2, CEP192, DDX3P1, TRIP12, DDHD1, ZNF148, SPICE1, ERCC6, FNTA, MLH3, PAN3, CENPC, KDM4C, EML6, ARHGAP15, GCSAML, HNRNPRP1, CCSER1,
FOXP1, SCAPER, GRK3, ZFC3H1, PLEKHM3, VWA8, INSYN2A, SCYL3, AC003989.4, POFUT3, LRRTM2, LYST, RAPH1, FER, CCNT2, PBRM1, RP11-162G10.1, RREB1, DICER1, PATJ, HOOK3, ZNF808, CDK13, ADGB, SPATA31G1,
DDX18P1, CFLAR, ZNF800, COX5BP3, EXOC6B, RP11-1023L17.1, SMG1P3, PSMD10P1, REV3L, SPDYE16, ZNF460, SFT2D2, RP11-420A21.1, ZFYVE26, ARFGEF1, RAD51B, RICTOR, SPATA6, SPIDR, PSME4, SMG1P1, MTCO3P11, KAT6A, INTU, TRIP11,
HLA-DQA1, BMP2KL, HECTD1, MAP4K3, ZNF493, ZNF141, ZNF280D, ATR, CHD6, RP11-74D7.1, ATP7A, RCOR3, RASA2, KRIT1, ZMYM2, ESR2, ZNF528, B4GALNT2, USP24, NKTR, KIDINS220, LATS1, POC1B, EDEM3, ZNF562,
ZNF708, ZNF480, AGO4, NFIA, DDX6, ZZEF1, FRK, ANKRD44, DIP2C-AS1, ZNF75BP, NHLRC2, TASOR, MED13, LRRN3, SLMAP, FNIP1, ZKSCAN1, AFF4, KDM5A, INTS6, ZNF736, OR7A19P, RP11-351O1.4, PIAS1, TET3,
FAM13B, DOP1A, GOLGB1, RP11-46A10.6, RP11-22B10.3, ACAP2, FAM117B, HSPBAP1, METTL8, EPC2, ARHGAP32, ZNF638, SOS2, ZNF124, RLIMP1, ATP9B, RP11-539G18.1, GPATCH2L, DDI2, DGKH, ANKHD1, RP11-484D2.3, AC006461.2, RP11-82O19.2, SDCCAG8

Transcription factor: ASH1L (ASH1 like histone lysine methyltransferase)
